Organism: Homo sapiens
Source: miEAA, miRTarBase mature

microRNAs (34):
hsa-miR-1915-3p hsa-miR-6760-5p hsa-miR-5703 hsa-miR-4270 hsa-miR-4434 hsa-miR-4728-5p hsa-miR-4323 hsa-miR-7113-5p hsa-miR-7154-3p hsa-miR-149-3p hsa-miR-4441 hsa-miR-6891-5p hsa-miR-6130 hsa-miR-6754-5p hsa-miR-4516 hsa-miR-6770-5p hsa-miR-6746-5p hsa-miR-1249-5p hsa-miR-4756-5p hsa-miR-4510 hsa-miR-3173-3p hsa-miR-6127 hsa-miR-335-5p hsa-miR-4739 hsa-miR-6129
hsa-miR-6878-5p hsa-miR-6764-5p hsa-miR-6785-5p hsa-miR-6797-5p hsa-miR-1321 hsa-miR-6883-5p hsa-miR-184 hsa-miR-1207-3p hsa-miR-6133

microRNA set: TJP3
